Organism: Homo sapiens
Source: UniBind robust binding sites (part 1 of 4)
Method: ChIP-seq peaks with a well-placed motif match, within 1000 bases of a transcription start site; from most of the collection's experiments

Genes with a site, most supported first (10586):
ENSG00000268663, LINC01409, ENSG00000291215, ENSG00000225880, LINC01128, ENSG00000230021, ENSG00000288531, ENSG00000272438, PERM1, AL645608.7, ISG15, HES4, AL645608.1, RNF223, C1orf159, AL162741.1, INTS11, CPTP, ANKRD65, ATAD3C, ATAD3B, SLC35E2B, GNB1, GNB1-DT, CALML6,
PRKCZ, PRKCZ-DT, PRKCZ-AS1, AL590822.1, SKI, PEX10, AL139246.4, HES5, AL139246.5, ENSG00000238164, ENSG00000225931, MMEL1-AS1, PRDM16-DT, MIR551A, TPRG1L, AL513320.1, WRAP73, CEP104, DFFB, KCNAB2, ENSG00000285629, RNF207, ENSG00000226944, ICMT, ICMT-DT,
ACOT7, AL031848.2, HES2, PLEKHG5, THAP3, ENSG00000228750, CAMTA1, ENSG00000237436, PER3, Y_RNA, ERRFI1, ENSG00000238290, EIF2S3P1, ENSG00000288816, RNU1-7P, AL358876.2, RERE, ENSG00000232912, ENSG00000232663, GPR157, SPSB1, AL928921.1, TMEM201, ENSG00000233268, ENSG00000280113,
AL357140.4, AL603962.1, RBP7, AL139424.3, PGD, CENPS, CENPS-CORT, AL139424.1, DFFA, CASZ1, TARDBP, SRM, AGTRAP, CLCN6, MTHFR, ENSG00000276470, RNU5E-1, AL021155.5, MIIP, RPL23AP89, KAZN, TMEM51, TMEM51-AS1, FHAD1, CELA2A,
DNAJC16, AGMAT, AL121992.2, PLEKHM2, SLC25A34, ENSG00000237938, TMEM82, ENSG00000224459, UQCRHL, SRARP, HSPB7, CLCNKB, FAM131C, EPHA2, ENSG00000227959, ENSG00000291077, AL109627.1, ENSG00000233929, FBXO42, CROCCP3, CROCCP2, AL137798.2, ENSG00000290851, MIR3675, RNU1-2,
BX284668.6, ENSG00000290122, AL590644.1, RCC2, ENSG00000290096, ARHGEF10L, KLHDC7A, ALDH4A1, UBR4, EMC1-AS1, MRTO4, EMC1, SLC66A1, AKR7A2, CAPZB, ENSG00000158747, MICOS10, MICOS10-DT, ENSG00000270136, RNF186, OTUD3, UBXN10, PLA2G2C, AL139254.3, CAMK2N1,
ENSG00000289402, MUL1, PINK1, MIR6084, KIF17, SH2D5, AL663074.1, EIF4G3, AL031005.2, ENSG00000236936, ECE1, ENSG00000228823, NBPF3, LINC02596, RAP1GAP, USP48, CELA3B, CELA3A, CDC42, ENSG00000271428, C1QC, HTR1D, ZNF436, ZNF436-AS1, ASAP3,
ID3, PITHD1, ELOA-AS1, LYPLA2, GALE, HMGCL, CNR2, PNRC2, IL22RA1, IFNLR1, GRHL3, LINC02800, STPG1, NIPAL3, RCAN3AS, SRRM1, AL445648.1, CLIC4, MIR4425, SYF2, AL031432.4, RSRP1, AL031432.3, ENSG00000261349, RHCE,
MACO1, LDLRAP1, SELENON, PAQR7, EXTL1, PDIK1L, CNKSR1, CATSPER4, CRYBG2, RPS6KA1, LOC124904769, ZDHHC18, GPATCH3, NR0B2, NUDC, TENT5B, TMEM222, GPR3, WASF2, IFI6, FAM76A, AL020997.5, SMPDL3B, XKR8, AL512288.1,
EYA3, AL353622.2, SESN2, MED18, PHACTR4, RCC1, SNHG3, ENSG00000231468, ENSG00000279443, TRNAU1AP, SNHG12, SNORA16A, TAF12, ENSG00000229388, AL360012.1, RNU11, GMEB1, TMEM200B, AL357500.1, SRSF4, PTPRU, MATN1-AS1, LINC01778, SDC3, PUM1,
FABP3, SERINC2, EEF1A1P46, LDC1P, TINAGL1, ENSG00000229167, ADGRB2, SPOCD1, AL354919.1, AL136115.1, PTP4A2, LOC128031832, KHDRBS1, CCDC28B, HDAC1, BSDC1, ZBTB8A, RBBP4, TSLIG1, SYNC, FNDC5, AL031602.2, ENSG00000278966, AZIN2, ZNF362,
PHC2, ZSCAN20, AC099565.1, AL121988.1, AGO4, CFAP97P1, ADPRS, TRAPPC3, MAP7D1, UBE2V2P4, EVA1B, STK40, LSM10, CSF3R, SNIP1, EPHA10, YRDC, C1orf122, RPS2P13, INPP5B, SF3A3, FHL3, POU3F1, MIR3659HG, MIR3659,
ENSG00000284623, ENSG00000235549, NDUFS5, MACF1, RNA5SP44, ENSG00000217897, BMP8A, PABPC4, SNORA55, HEYL, NT5C1A, HPCAL4, LOC130932201, LINC02811, TRIT1, MYCL-AS1, MFSD2A, CAP1, TMCO2, SMAP2, ZNF684, ENSG00000236505, ENSG00000287743, RIMS3, NFYC,
CTPS1, SLFNL1, ENSG00000204060, LOC100418723, ZMYND12, PPCS, PPIH, YBX1, ENSG00000285728, CLDN19, P3H1, C1orf50, ENSG00000283580, C1orf50-AS1, ZNF691, ZNF691-DT, RNU6-880P, TMEM125, C1orf210, CDC20, CDC20-DT, MED8, SZT2, ARTN, IPO13,
ENSG00000288573, B4GALT2, SLC6A9, LOC107984948, DMAP1, ERI3, RNU6-369P, RNF220, RNU5F-1, RNU5D-1, PLK3, RNU5E-6P, ENSG00000229815, EIF2B3, UROD, MUTYH, TESK2, ENSG00000288208, MMACHC, CCDC163, PRDX1, AKR1A1, ENSG00000281825, GPBP1L1, TMEM69,
MAST2, POMGNT1, LURAP1, RAD54L, NSUN4, ENSG00000225779, ENSG00000291138, MOB3C, EFCAB14-AS1, CYP4A11, PDZK1IP1, STIL, CMPK1, SLC5A9, SPATA6, RPL21P25, LINC02808, RPS2P8, OSBPL9, BTF3L4, ZFYVE9, RPL9P12, TUT4, ENSG00000233664, LOC100652967,
ENSG00000265815, SCP2, ENSG00000227644, SLC1A7, CPT2, CZIB, CZIB-DT, AC119428.2, NDC1, RPL37P7, TCEANC2, TMEM59, MIR4781, CDCP2, MRPL37, CYB5R5, ACOT11, FAM151A, MROH7, MROH7-TTC4, PARS2, ENSG00000237453, ENSG00000233203, ENSG00000199831, ENSG00000260971,
RPL23AP85, FYB2, DAB1, ENSG00000283445, AL136985.2, LINC02777, ENSG00000237352, AL592431.1, HSD52, AC093424.1, FGGY, NFIA, NFIA-AS1, PATJ, ENSG00000271200, KANK4, DOCK7, DOCK7-DT, ATG4C, RPSAP65, MIR6068, ENSG00000234784, JAK1, ENSG00000231622, DNAJC6,
DNAI4, MIER1, ENSG00000289394, SERBP1, ENSG00000235200, RNU6-1031P, DEPDC1-AS1, LRRC40, SRSF11, ANKRD13C, ANKRD13C-DT, CTH, LRRIQ3, FPGT, FPGT-TNNI3K, CRYZ, TYW3, AC099786.3, RABGGTB, SNORD45C, SNORD45A, MSH4, USP33, MIGA1, RNA5SP21,
NEXN, NEXN-AS1, FUBP1, DNAJB4, ENSG00000213561, GIPC2, RNU6-1102P, ADGRL2, PRKACB, ENSG00000271576, RPF1, GNG5, CTBS, ENSG00000284882, ENSG00000289881, SYDE2, C1orf52, BCL10, ENSG00000223653, CCN1, ZNHIT6, HS2ST1, SELENOF, LINC01140, LMO4,
ENSG00000270507, KYAT3, RBMXL1, GBP3, GBP2, LRRC8B, AL596214.1, LRRC8C, LRRC8C-DT, ENSG00000271949, RN7SKP272, ZNF326, ENSG00000228175, CDC7, TGFBR3, EVI5, RPL5, MTF2, ENSG00000225297, DR1, ENSG00000223745, FNBP1L, BCAR3, F3, ENSG00000288736,
CNN3, TLCD4, RWDD3, RWDD3-DT, PTBP2, LINC01776, SNX7, PLPPR4, PALMD, FRRS1, AGL, SLC35A3, AC118553.1, ENSG00000283761, DBT, ENSG00000230287, AL589990.1, EXTL2, SLC30A7, RNPC3, RNPC3-DT, VAV3, ENSG00000227832, PRPF38B, ENSG00000290126,
STXBP3, CLCC1, WDR47, CFAP276, SARS1, CELSR2, PSRC1, MYBPHL, SORT1, AMIGO1, MIR197, AL158847.1, CSF1, STRIP1, LOC105378895, KCNC4, KCNC4-DT, LOC124900436, SLC16A4, LAMTOR5-AS1, CEPT1, DRAM2, CHIAP1, AL390195.1, WDR77,
ATP5PB, RAP1A, LOC101928718, DDX20, LINC02884, CTTNBP2NL, WNT2B, MRPL53P1, MOV10, ENSG00000261595, LRIG2, LRIG2-DT, PHTF1, AP4B1-AS1, OLFML3, ENSG00000225650, CSDE1, VANGL1, SLC22A15, LINC01779, AL136376.1, AL390066.1, PTGFRN, RNA5SP55, TTF2,
CD101-AS1, WARS2, WARS2-AS1, ENSG00000187481, PHGDH, ZNF697, REG4, NOTCH2P1, SEC22B, NBPF8, NBPF26, NOTCH2NLR, RNVU1-19, AC253572.2, EMBP1, AL592494.2, RNVU1-15, ENSG00000233586, AC246785.3, RNVU1-26, RNVU1-28, RNVU1-14, AC245014.3, NBPF20, GPHRA,
NBPF25P, PDZK1, NUDT17, PIAS3, ITGA10, PEX11B, GNRHR2, POLR3GL, ANKRD34A, NOTCH2NLA, ENSG00000287978, ENSG00000290578, LOC124904634, NBPF12, CCT8P1, ACP6, AC241644.3, GPHRB, NBPF11, RNVU1-22, RNU1-155P, ENSG00000274020, ENSG00000280649, ENSG00000285062, RNVU1-27,
PDE4DIP, ENSG00000274265, ENSG00000289614, ENSG00000206828, LINC00869, BOLA1, SV2A, VPS45, ENSG00000285184, PLEKHO1, ENSG00000285554, ENSG00000289041, TARS2, ADAMTSL4, ENSG00000203804, ENSG00000289457, RN7SL600P, ENSG00000253047, RNU6-1309P, ARNT, CERS2, ANXA9, PRUNE1, MINDY1, CDC42SE1,
MLLT11, TIPE2, LYSMD1, ENSG00000163156, PSMD4, PI4KB, AL391069.3, AL391069.1, RFX5, RFX5-AS1, POGZ, CELF3, MRPL9, OAZ3, S100A10, ENSG00000238279, S100A6, S100A4, S100A16, S100A14, NPR1, INTS3, SLC27A3, SLC39A1, AL358472.4,
RPS27, RPL34P5, MIR5698, TPM3, MIR190B, UBAP2L, LTAP1, HAX1, AQP10, ATP8B2, IL6R, IL6R-AS1, ADAR, PMVK, AL451085.1, PBXIP1, FLAD1, EFNA3, SLC50A1, DPM3, THBS3, GBA1, SCAMP3, HCN3, GON4L,
LOC124904686, KHDC4, RXFP4, MEX3A, LMNA, GLMP, TSACC, CCT3, MEF2D, ENSG00000288835, NAXE, GPATCH4, AL365181.3, NES, CRABP2, METTL25B, ISG20L2, MRPL24, PRCC, NTRK1, FCRL3-AS1, AIM2, DUSP23, TAGLN2, PIGM,
KCNJ10, IGSF8, DCAF8, DCAF8-DT, PEX19, ENSG00000274562, F11R, ENSG00000228917, B4GALT3, NDUFS2, NR1I3, MPZ, AL592295.4, AL592295.5, COMMD6P1, FCGR2A, HSPA6, DUSP12, ATF6, ATF6-DT, OLFML2B, MIR4654, UAP1, ENSG00000259788, HSD17B7,
RGS5, NUF2, LOC127814295, AL356441.1, MGST3, TMCO1, ENSG00000224358, AL358115.1, MIR3658, ENSG00000234142, ENSG00000227907, CD247, CREG1, MPZL1, GPR161, ENSG00000227722, LOC101928565, AL031726.2, LINC00970, ENSG00000285622, ENSG00000289466, CCDC181, SLC19A2, Z99572.1, FIRRM,
METTL18, GORAB, GORAB-AS1, MYOCOS, DNM3, PIGC, C1orf105, SUCO, PRDX6, PRDX6-AS1, SLC9C2, DARS2, CENPL, ENSG00000270084, ZBTB37, GAS5, SERPINC1, RABGAP1L, RABGAP1L-AS1, ENSG00000289425, CACYBP, LOC105371622, MRPS14, KIAA0040, ENSG00000260990,
COP1, ENSG00000236021, CRYZL2P-SEC16B, RASAL2, RASAL2-AS1, C1orf220, AL137796.1, RALGPS2, ABL2, AXDND1, TOR1AIP2, CEP350, AL353708.1, LHX4, ENSG00000289589, ENSG00000228918, LINC01686, LAMC1, RGL1, TSEN15, NIBAN1, IVNS1ABP, GS1-204I12.4, HMCN1, ENSG00000232212,
RGS2, GLRX2, ASPM, DENND1B, LHX9, LINC00862, AC104461.1, KIF14, DDX59, DDX59-AS1, INAVA, MROH3P, TMEM9, TNNT2, PHLDA3, CSRP1, CSRP1-AS1, NAV1, IPO9, IPO9-AS1, LMOD1, RNPEP, MIR6740, GPR37L1, LGR6,
UBE2T, ENSG00000226148, KLHL12, ENSG00000234761, ENSG00000290909, ADORA1, LINC01353, BTG2, BTG2-DT, ETNK2, REN, GOLT1A, ENSG00000226330, PPP1R15B, ENSG00000288934, DSTYK, TMCC2, NUAK2, LEMD1-AS1, MIR135B, LEMD1, LEMD1-DT, CDK18, SLC45A3, RAB29,
AC119673.1, RHEX, ENSG00000285417, AVPR1B, AVPR1B-DT, RASSF5, MAPKAPK2, IL20, C1orf116, YOD1, C4BPB, AL137789.2, ENSG00000203709, LAMB3, C1orf74, HHAT, LOC124904503, RNU5A-8P, AL034351.3, RCOR3, LINC00467, ENSG00000287033, SNX25P1, SLC30A1, AC105275.2,
NEK2, NEK2-DT, AC096637.1, LPGAT1, LPGAT1-AS1, DTL, INTS7, LINC02608, PPP2R5A, NENF, LOC105372906, AC092803.1, AC092803.4, ENSG00000237980, BATF3, NSL1, TATDN3, ENSG00000235182, FLVCR1, FLVCR1-DT, VASH2, ANGEL2, RPL31P13, PROX1-AS1, AC011700.1,
AL606537.1, SMYD2, PTPN14, CENPF, KCTD3, RRP15, SLC30A10, BPNT1, MTARC2, HHIPL2, TAF1A, TAF1A-AS1, DISP1, CAPN8, TP53BP2, ENSG00000288999, SEPTIN7P13, ENSG00000291068, LOC101927143, NVL, CNIH4, WDR26, ENSG00000286719, ENSG00000234476, AC092811.1,
LOC102723834, RNU6-1304P, EPHX1, LEFTY2, H3-3A, ENSG00000272562, ACBD3, MIXL1, LIN9, PARP1, CDC42BPA, LOC105373289, MRPL55, ENSG00000224566, IBA57, IBA57-DT, OBSCN-AS1, TRIM11, AL139288.1, RNA5SP19, TMEM78, URB2, TAF5L, PGBD5, LOC124904544,
C1orf198, ENSG00000223393, RN7SL837P, TTC13, ARV1, MIR1182, GNPAT, FSAF1, SPRTN, EXOC8, EGLN1, NTPCR, AL161640.2, AL161640.1, ENSG00000289057, IRF2BP2, ENSG00000228044, ENSG00000282097, LINC02961, ENSG00000289377, LINC01348, RBM34, ENSG00000289114, RPL23AP23, TBCE,
LOC124904559, AL139161.1, NID1, ENSG00000235371, LGALS8, LGALS8-AS1, HEATR1, AL359259.1, RPL23AP20, MAP1LC3C, LOC100420879, ENSG00000253326, SDCCAG8, CEP170, ENSG00000279774, RN7SL148P, DESI2, AL451007.2, C1orf202, DRC8, CHCHD4P5, RNU6-1283P, ENSG00000229112, AHCTF1, ZNF695,
ZNF670-ZNF695, ZNF670, ENSG00000228982, ZNF669, ENSG00000286747, FGFR3P6, ENSG00000290683, NLRP3, ZNF672, PGBD2, TUBB8, ZMYND11, DIP2C, LARP4B, GTPBP4, AL359878.1, WDR37, IDI1, PITRM1, AL450322.1, LINC00705, MANCR, AKR1C2, U8, AKR1C3,
LOC124900291, AKR1C4, AL355303.2, ENSG00000291045, NET1, ENSG00000288922, LOC105376380, ENSG00000242147, ENSG00000270427, GDI2, AL596094.1, ENSG00000232807, RBM17, PFKFB3, MIR3155A, MIR3155B, PFKFB3-AS1, TAF3, AL390294.1, USP6NL, USP6NL-AS1, ECHDC3, PROSER2, ENSG00000289920, UPF2,
DHTKD1, SEC61A2, MIR548AK, CAMK1D, ENSG00000289395, OPTN, CCDC3, ENSG00000289266, ENSG00000228330, MCM10, PHYH, BEND7, FAM107B, CDNF, HSPA14, MSANTD7, SUV39H2, ENSG00000272853, DCLRE1C, MEIG1, RPP38, RPP38-DT, FAM171A1, ITGA8, MINDY3,
RSU1, LOC105376435, HACD1, ENSG00000235020, CACNB2, NSUN6, ARL5B, PLXDC2, LOC124902388, MIR1915HG, MIR1915, SKIDA1, DNAJC1, PIP4K2A, ARMC3, OTUD1, AL512603.2, KIAA1217, ARHGAP21, LINC01516, PDSS1, SELENOOLP, ENSG00000279212, HSPA8P3, ANKRD26,
MASTL, YME1L1, ACBD5, AL160291.1, LRRC37A6P, RAB18, AL355501.1, MPP7, ENSG00000282996, LINC02652, WAC, ENSG00000254635, RNU6-1067P, ENSG00000232624, SVIL-AS1, LOC105376473, SVIL, RNU6-908P, MIR7162, MAP3K8, ENSG00000289874, AL590068.1, LOC105376479, ZNF438, AL359546.1,
ZEB1, ZEB1-AS1, LOC124906892, ENSG00000289412, KIF5B, ENSG00000234811, EPC1, ENSG00000233825, ENSG00000228816, ITGB1, ITGB1-DT, ENSG00000288987, PARD3, ENSG00000213724, CUL2, CREM, AL392046.1, AL603824.1, TLK2P2, ZNF25, ZNF25-DT, ZNF33A, ENSG00000235964, ZNF37BP, ENSG00000270762,
BMS1, CSGALNACT2, CSGALNACT2-DT, RASGEF1A, RNU6ATAC11P, HNRNPF, ENSG00000230555, ZNF487, TMEM72, RASSF4, TMEM72-AS1, AL353801.3, DEPP1, ZNF22-AS1, ZNF22, ZFAND4, PARGP1, TIMM23, SNORA74C-1, MSMB, BMS1P1, GDF10, ENSG00000254929, ENSG00000290453, ENSG00000264404,
FRMPD2, ENSG00000279822, AL138760.1, TIMM23B-AGAP6, TIMM23B, PARG, WASHC2EP, ASAH2, SGMS1, ENSG00000226200, CSTF2T, DKK1, PRKG1-AS1, MBL2, ENSG00000227121, PCDH15, FAM13C, ANK3, ENSG00000254271, ARID5B, EGR2, NRBF2, JMJD1C, JMJD1C-AS1, MRPL35P2,
ENSG00000228065, LRRTM3, ENSG00000289325, RNU6-1250P, DNAJC12, AL133551.1, HERC4, DNA2, TET1, ENSG00000213025, CCAR1, DDX21, KIFBP, HKDC1, LOC101928994, TACR2, TYSND1, ENSG00000232142, NPFFR1, EIF4EBP2, NODAL, PCBD1, CDH23, PSAP, ENSG00000289592,
CHST3, ASCC1, ANAPC16, DNAJB12, ENSG00000231471, PLA2G12B, NUDT13, DNAJC9, DNAJC9-AS1, ENSG00000288559, MRPS16, ENSG00000227540, CFAP70, PPP3CB, PPP3CB-AS1, RNU6-883P, USP54, AC073389.1, SYNPO2L-AS1, AC022400.4, BMS1P4, ENSG00000235316, GLUD1P3, SEC24C, LOC124902453,
POFUT4, ENSG00000279689, VCL, ADK, AP3M1, AC063962.1, DUSP13B, VDAC2, ZNF503-AS1, AC010997.3, ENSG00000272692, AC010997.5, ENSG00000233871, RPS24, AC012560.1, AL583852.1, ZMIZ1-AS1, NUTM2B-AS1, NUTM2E, LOC642361, AL512662.2, TMEM254, ENSG00000230091, LINC00857, MAT1A,
PRXL2A, LRIT2, LINC00858, CCSER2, WAPL, WAPL-DT, BMPR1A, AC067750.1, SNCG, ENSG00000271880, ENSG00000272734, AL136982.7, ENSG00000271573, SHLD2, GLUD1, NUTM2A-AS1, LINC00863, ACTA2-AS1, FAS, ACTA2, IFIT2, LOC124902477, IFIT3, LIPA, IFIT5,
PANK1, PANK1-AS1, KIF20B, AL157400.3, RPP30, ANKRD1, PCGF5, HECTD2, PPP1R3C, FGFBP3, FGFBP3-AS1, BTAF1, ENSG00000214549, ENSG00000105988, HHEX, CYP26A1, AL139124.1, HELLS, ENSG00000276490, AL157834.1, ALDH18A1, TCTN3, RNA5SP324, RNU6-1274P, LCOR,
LOC112268065, ARHGAP19, ARHGAP19-SLIT1, ENSG00000237169, FRAT1, MMS19, AVPI1, PYROXD2, HPS1, HPS1-AS1, ENSG00000289758, GOT1-DT, COX15, CUTC, ENSG00000285932, DNMBP-AS1, DNMBP, CPN1, CWF19L1, BLOC1S2, ENSG00000231188, OLMALINC, ENSG00000289301, SEC31B, HIF1AN,
SLF2, AL138762.1, AL133215.3, MRPL43, TWNK, KAZALD1, KAZALD1-DT, BTRC, OGA, KCNIP2-AS1, LDB1, ELOVL3, GBF1, NFKB2, SUFU, ACTR1A, ENSG00000166272, RNU6-1231P, BORCS7, ENSG00000270316, AL358790.1, AS3MT, CNNM2, LOC107984265, ENSG00000229256,
TAF5, PDCD11, ATP5MK, STN1, ENSG00000289744, LOC102724351, SFR1, GSTO1, ITPRIP, CFAP58, CFAP58-DT, XPNPEP1, ADD3, ADD3-AS1, MXI1, SMNDC1, DUSP5, SMC3, PDCD4, ENSG00000203497, SHOC2, BBIP1, ENSG00000288938, GUCY2GP, ACSL5,
AL158212.5, CASP7, NHLRC2, DCLRE1A, RNU6-709P, CCDC186, MIR2110, ABLIM1, FHIP2A, TRUB1, PNLIPRP2, HSPA12A, ENO4, PDZD8, ENSG00000258114, RAB11FIP2, CASC2, NANOS1, LINC03036, ENSG00000271343, SFXN4, PRDX3, TIAL1, INPP5F, RN7SL846P,
AL391425.1, WDR11, WDR11-DT, ATE1, ENSG00000226864, NSMCE4A, TACC2, AC063960.1, RNU6-728P, PLEKHA1, HMX2, BUB3, ENSG00000227586, AL160290.1, CHST15, FAM53B, ABRAXAS2, AL731577.2, ENSG00000289280, BCCIP, UROS, Metazoa_SRP, C10orf90, DOCK1, ENSG00000270778,
MKI67, MGMT, C10orf143, GLRX3, FP565171.1, PPP2R2D, BNIP3, JAKMIP3, LRRC27, STK32C, PWWP2B, INPP5A, ADGRA1, TUBGCP2, ZNF511, CALY, SIRT3, ENSG00000289568, PGGHG, ENSG00000255533, IFITM2, ENSG00000288681, IFITM1, IFITM3, AC136475.5,
B4GALNT4, SIGIRR, RN7SL838P, ANO9, PTDSS2, RNH1, HRAS, RASSF7, LMNTD2, PHRF1, DEAF1, EPS8L2, GATD1, GATD1-DT, PIDD1, PNPLA2, TSPAN4, CHID1, AP2A2, RNU6-1025P, MUC5B, TOLLIP, TOLLIP-DT, ENSG00000287935, DUSP8,
KRTAP5-AS1, LOC124902609, FAM99B, LINC02708, IFITM10, LSP1, MIR7847, IGF2, AC132217.2, TSSC4, ENSG00000276105, ENSG00000276494, SLC67A1, SLC67A1-AS, NAP1L4, XNDC1CP, TRIM34, TRIM5, FHIP1B, CNGA4, HPX, TRIM3, ARFIP2, TIMM10B, ENSG00000283977,
MRPL17, ZNF214, NLRP14, OLFML1, PPFIBP2, SYT9-AS1, EIF3F, TUB, TRIM66, RPL27A, DENND2B, ENSG00000255159, AKIP1, C11orf16, AC079296.2, TMEM41B, SNORA23, ZNF143, ZNF143-AS1, LOC124902827, ENSG00000289518, SWAP70, SBF2-AS1, SBF2, AMPD3,
RNF141, IRAG1-AS1, ZBED5, ZBED5-AS1, LOC124902629, ENSG00000289919, LINC02547, AC124276.1, ENSG00000255400, MIR6124, PARVA, TEAD1, AC013549.3, AC013762.1, BMAL1, ENSG00000290083, ENSG00000255401, RRAS2, PSMA1, ENSG00000256206, PDE3B, CYP2R1, C11orf58, PLEKHA7, ENSG00000290957,
RPS13, USH1C, SAA4, ENSG00000212789, HPS5, GTF2H1, LDHA, UEVLD, TMEM86A, E2F8, NAV2-AS3, PRMT3, ENSG00000171714, FANCF, ANO3, ENSG00000254819, BBOX1, CCDC34, LGR4, LGR4-AS1, KIF18A, METTL15, MPPED2, ELP4, IMMP1L,
PAX6, WT1-AS, WT1, ENSG00000278822, EIF3M, CSTF3, CSTF3-DT, HIPK3, CD59, NAT10, PDHX, APIP, ENSG00000215380, FJX1, RAG1, TRAF6, ENSG00000280331, IFTAP, RAG2, HSD17B12, ALKBH3, ENSG00000246250, ALKBH3-AS1, AC087521.3, CD82,
PRDM11, ENSG00000255267, LARGE2, ENSG00000289990, DGKZ, AMBRA1, ZNF408, ARHGAP1, CKAP5, LRP4-AS1, AC021573.1, NR1H3, MIR4487, RAPSN, RN7SL652P, MTCH2, AGBL2, NUP160, PTPRJ, MIR3161, CNOT12, SLC43A1, TIMM10, SERPING1, CLP1,
ZDHHC5, MED19, TMX2, TMX2-CTNND1, BTBD18, CTNND1, ENSG00000255146, ZFP91, ENSG00000255073, ENSG00000197254, GLYATL1, AP001652.1, GLYATL1-AS1, FAM111A, FAM111A-DT, LOC100422399, OSBP, ENSG00000255139, PATL1, MRPL16, CCDC86, AP000777.2, PTGDR2, ZP1, PRPF19,
ENSG00000257052, TMEM138, CYB561A3, TMEM216, CPSF7, SDHAF2, ENSG00000256591, SAXO4, SYT7, LOC101927495, TMEM258, FEN1, MIR611, FADS1, MIR1908, BEST1, LINC02733, EEF1DP8, AP003306.1, AP001363.2, EEF1G, ENSG00000289562, MTA2, ROM1, EML3,
SNORA57, CSKMT, ENSG00000255432, C11orf98, LBHD1, UQCC3, UBXN1, POLR2G, TMEM179B, AP001160.3, STX5, STX5-DT, TEX54, SLC3A2, SNHG1, SNORD25, SNORD26, CHRM1-AS1, SLC22A8, SLC22A9, LGALS12, SPINDOC, ENSG00000256280, MARK2, NAA40,
COX8A, ENSG00000256100, MACROD1, STIP1, ENSG00000289486, DNAJC4, VEGFB, AP001453.1, PPP1R14B, PPP1R14B-AS1, BAD, GPR137, CATSPERZ, PRDX5, TRMT112, CCDC88B, RPS6KA4, AP005273.1, RASGRP2, SF1, MEN1, EHD1, PPP2R5B, GPHA2, BATF2,
SNX15, ENSG00000270775, NAALADL1, CDCA5, ZFPL1, VPS51, TM7SF2, AP003068.1, MRPL49, FAU, SYVN1, SPDYC, ENSG00000255200, POLA2, ENSG00000285816, AP000944.6, DPF2, AP000944.1, SLC25A45, NEAT1, ENSG00000278144, ENSG00000290057, ENSG00000275948, ENSG00000289259, MALAT1,
AP000769.2, LTBP3, PCNX3, SIPA1, RN7SL309P, KAT5, RNASEH2C, AP5B1, OVOL1-AS1, MUS81, CFL1, FIBP, FOSL1, TSGA10IP, BANF1, EIF1AD, CST6, SF3B2, KLC2, LOC124902694, RAB1B, ENSG00000254762, AP001107.3, ENSG00000289560, RIN1,
BRMS1, MRPL11, ZDHHC24, ACTN3, CCS, CCDC87, RBM14, RBM14-RBM4, RBM4B, SPTBN2, TOP6BL, RCE1, LRFN4, SYT12, RHOD, ENSG00000179038, KDM2A, GRK2, ANKRD13D, AP003419.2, CLCF1, ENSG00000256514, AP003419.3, PPP1CA, RPS6KB2,
AIP, PITPNM1, ACY3, TCIRG1, ENSG00000289908, PPP6R3, ENSG00000250508, MRGPRF, MRGPRF-AS1, ENSG00000260877, LINC02747, LINC01488, CCND1, AP000879.2, PPFIA1, CTTN, ENSG00000246889, SHANK2-AS1, DHCR7, NADSYN1, KRTAP5-7, KRTAP5-8, KRTAP5-14P, ALG1L9P, RNF121,
XNDC1N, XNDC1N-ZNF705EP-ALG1L9P, MIR3165, INPPL1, PDE2A, PDE2A-AS1, ARAP1, STARD10, FCHSD2, P2RY6, ARHGEF17-AS1, FAM168A, PLEKHB1, RAB6A, AP002770.1, MRPL48, PAAF1, COA4, DNAJB13, ENSG00000256098, KCNE3, OR2AT2P, AP001972.4, SLCO2B1, KLHL35,
AP002815.1, SERPINH1, AP003031.1, UVRAG, THAP12, GVQW3, EMSY, EMSY-DT, ACER3, CAPN5, AQP11, CLNS1A, RSF1, AAMDC, ENSG00000255115, INTS4, THRSP, NDUFC2, NDUFC2-KCTD14, ALG8, KCTD21-AS1, USP35, KCTD21, PRCP, ENSG00000269939,
DLG2, TMEM126B, TMEM126A, AP003128.1, PICALM, EED, ENSG00000288809, HIKESHI, TMEM135, NAALAD2, ENSG00000261645, SMCO4, ENSG00000278953, CEP295, PANX1, ENSG00000250519, IZUMO1R, MRE11, ANKRD49, C11orf97, FUT4, ENDOD1, ENSG00000245552, MAML2, CNTN5,
YAP1, YAP1-DT, RPS6P17, BIRC2, ENSG00000288833, TMEM123, DCUN1D5, CASP4, CARD16, MSANTD4, GUCY1A2, CWF19L2, ELMOD1, NPAT, ATM, POGLUT3, ENSG00000287245, ZC3H12C, RDX, ENSG00000290078, ENSG00000288097, LOC100132078, LAYN, SIK2, AP001781.1,
ALG9, CFAP68, FDXACB1, ENSG00000258529, CRYAB, HSPB2, HSPB2-C11orf52, C11orf52, DIXDC1, DLAT, TEX12, BCO2, PTS, ENSG00000213234, ZW10, LOC101928940, REXO2, AP003174.1, APOA4, APOC3, APOA1, ENSG00000234268, PCSK7, RNF214, BACE1,
AP000757.2, IL10RA, SMIM35, MPZL3, MPZL2, ENSG00000280032, CD3D, UBE4A, ATP5MG, AP001267.1, ENSG00000285827, ARCN1, PHLDB1, TREH, CXCR5, AP004609.1, RN7SL688P, CENATAC, SLC37A4, HYOU1, HMBS, H2AX, DPAGT1, ENSG00000289124, HINFP,
DRC12, LOC124900316, MFRP, ENSG00000289553, AP001360.1, LOC107984399, GRIK4, RPS4XP12, ENSG00000271022, SORL1, SORL1-AS1, MIR100HG, ENSG00000254935, UBASH3B, HSPA8, SNORD14C, SNORD14D, AP000926.2, SCN3B, VWA5A, OR8B6P, SPA17, SIAE, NRGN, ENSG00000255045,
AP003501.1, HEPN1, SLC37A2, TMEM218, ENSG00000289631, CHEK1, ENSG00000288907, ENSG00000260209, DDX25, PUS3, CDON, AP000821.1, FOXRED1, SRPRA, TIRAP, ETS1, MIR6090, TMEM45B, ENSG00000289223, ZBTB44-DT, ZBTB44, ENSG00000254842, SNX19, ENSG00000279711, VPS26B,
NCAPD3, GLB1L2, SLC6A12, LOC102723544, ENSG00000290285, KDM5A, CCDC77, LOC105369595, NINJ2, RAD52, ENSG00000289832, ENSG00000287698, CACNA2D4, DCP1B, AC005342.1, LINC02371, FKBP4, ITFG2-AS1, FOXM1, RHNO1, TULP3, TEAD4, ENSG00000234589, TSPAN9, AC005865.2,
ENSG00000291189, THCAT155, TIGAR, FERRY3, RAD51AP1, CD9, PLEKHG6, SCNN1A, ENSG00000276718, VAMP1, NCAPD2, MRPL51, ENSG00000269968, NOP2, CHD4, LPAR5, ING4, AC125494.1, ZNF384, ENSG00000289303, COPS7A, AC125494.3, ENSG00000288814, MLF2, CD4,
LRRC23, ENSG00000111671, RPL13P5, ENO2, ATN1, C12orf57, RNU7-1, U47924.2, LPCAT3, C1S, C1R, C1RL, C1RL-AS1, RBP5, PEX5, AC018653.1, APOBEC1, FAM66C, LINC02449, FAM86FP, AC092745.5, ENSG00000256589, RIMKLB, PHC1, LINC00612,
A2M-AS1, A2M, ENSG00000256817, ENSG00000214826, LOC374443, GABARAPL1, ENSG00000255958, KLRK1-AS1, STYK1, LINC02366, TAS2R19, ETV6, BCL2L14, MANSC1, CREBL2, GPR19, APOLD1, RPL37AP9, GPRC5A, GPRC5D-AS1, GPRC5D, FAM234B, EMP1, AC007527.1, RNU6-491P,
ATF7IP, H2AJ, ENSG00000289909, WBP11, C12orf60, AC007655.1, ARHGDIB, RERG, EPS8, ENSG00000256627, DERA, MGST1, AEBP2, ABCC9, ETNK1, ETNK1-DT, SOX5, BCAT1, ENSG00000255921, IRAG2, DNAI7, ETFRF1, KRAS, RNU4-67P, BHLHE41,
AC022509.3, SSPN-AS1, AC022509.4, ENSG00000288532, ITPR2, TM7SF3, MED21, STK38L, PPFIBP1, AC009509.2, KLHL42, MANSC4, AC009511.2, PTHLH, ENSG00000255951, ERGIC2, IPO8, AC012673.1, DDX11, DDX11-AS1, SINHCAF, ENSG00000256159, DENND5B, ETFBKMT, ENSG00000276058,
ENSG00000256843, ENSG00000252204, ENSG00000256372, BICD1, BICD1-AS1, FGD4, YARS2, AC087588.3, ALG10, ALG10B, CPNE8, ENSG00000257718, KIF21A, RPL7AP74, ABCD2, SLC2A13, AC006197.2, GXYLT1, YAF2, PPHLN1, PUS7L, IRAK4, TMEM117, LOC100419293, ARID2,
ENSG00000289229, SCAF11, ENSG00000289046, SLC38A2, AC025031.4, LOC124900322, RAPGEF3, SLC48A1, AC004241.4, HDAC7, VDR, TMEM106C, ENSG00000279840, SENP1, PFKM, CCDC184, ENSG00000279875, ZNF641, AC090115.1, CCNT1, ADCY6, ADCY6-DT, CACNB3, DDX23, DRC2,
RPL32P27, FKBP11, WNT1, PRKAG1, KMT2D, RHEBL1, AC125611.3, C1QL4, DNAJC22, SPATS2, KCNH3, AC020612.4, MCRS1, TMBIM6, AQP5-AS1, RACGAP1, SMARCD1, CERS5, FAM186A, ATF1, SLC11A2, RNU6-1273P, TFCP2, POU6F1, SLC4A8,
GALNT6, SCN8A, AC068987.2, FIGNL2-DT, NR4A1, KRT80, KRT7-AS, ENSG00000258253, ENSG00000241146, AC068888.2, TNS2, TNS2-AS1, IGFBP6, ENSG00000258074, RARG, SLC61A1, MYG1, MYG1-AS1, AAAS, SP1, PRR13, ENSG00000257379, PCBP2, ATF7, ATF7-NPFF,
CISTR, HOTAIR, HOXC4, ENSG00000273046, HOXC5, SMUG1, CBX5, HNRNPA1, ENSG00000289154, COPZ1, MIR148B, MUCL1, ENSG00000179899, AC009779.5, TMT1B, BLOC1S1, ENSG00000258311, GDF11, MMP19, ENSG00000257569, SUOX, IKZF4, AC034102.8, RPL41, ZC3H10,
MYL6B, MYL6, MYL6B-AS1, SMARCC2, AC073896.4, NABP2, IL23A, APOF, ENSG00000274823, TIMELESS, MIP, GLS2, ENSG00000285528, PTGES3, NACA, HSD17B6, PRIM1, ENSG00000278400, TAC3, MYO1A, NEMP1, NAB2, R3HDM2, R3HDM2-DT, INHBC,
INHBE, LOC124902947, ARHGAP9, MARS1, MBD6, DDIT3, DCTN2, DTX3, B4GALNT1, ENSG00000242990, AGAP2-AS1, TSPAN31, CDK4, MARCHF9, METTL1, EEF1AKMT3, ENSG00000257921, TSFM, AC025165.5, CTDSP2, LOC101927608, ATP23, TAFA2, MON2-AS1, MIRLET7IHG,
AC048341.2, AVPR1A, ENSG00000255642, RXYLT1-AS1, XPOT, RASSF3-AS1, AC078962.3, ENSG00000280320, MSRB3, LINC02454, LOC105369187, RPL21P18, RNA5SP362, LLPH, LLPH-DT, TMBIM4, ENSG00000228144, CAND1, LINC02420, DYRK2, SAXO6, AC022511.1, RAP1B, ENSG00000289173, NUP107,
LOC100507250, ENSG00000289595, CPSF6, FRS2, CCT2, MIR3913-1, MIR3913-2, BEST3, RAB3IP, CNOT2, PRANCR, TSPAN8, AC090116.1, LOC124900332, FAABTP, AC011601.1, TPH2, GLIPR1L1, AC121761.2, KRR1, NAP1L1, OSBPL8, ENSG00000257526, ZDHHC17, SYT1,
ENSG00000257191, PAWR, PPP1R12A, PPP1R12A-AS1, LIN7A, ACSS3, METTL25, CCDC59, AC091214.1, LRRIQ1, TSPAN19, LOC101059974, TMTC3, CEP290, DUSP6, AC010201.1, ENSG00000139323, POC1B-GALNT4, BTG1, ENSG00000245904, PLEKHG7, AC138123.1, ENSG00000257512, NUDT4, ENSG00000257252,
UBE2N, MRPL42, SOCS2, SOCS2-AS1, PLXNC1, MIR7844, TMCC3, NR2C1, ENSG00000289510, METAP2, LINC02410, AMDHD1, CCDC38, LTA4H, ELK3, CFAP54, ENSG00000258846, NEDD1, AC007656.4, APAF1, IKBIP, BLTP3B, BLTP3B-DT, ACTR6, ENSG00000257489,
GOLGA2P5, SCYL2, DEPDC4, NR1H4, GAS2L3, CHPT1, AC010205.1, AC084398.2, WASHC3, LINC00485, LINC02401, AC084364.3, TTC41P, UQCC6, GLT8D2, NFYB, SLC41A2, NOPCHAP1, ALDH1L2, ENSG00000257773, TCP11L2, POLR3B, RIC8B, ENSG00000257545, TMEM263,
TMEM263-DT, MTERF2, CRY1, PRDM4, SART3, ENSG00000257221, CORO1C, USP30, ALKBH2, ACACB, FOXN4, MVK, MMAB, GLTP, AC007834.1, AC084876.1, ANKRD13A, ENSG00000280426, C12orf76, ENSG00000286220, ENSG00000290863, GPN3, FAM216A, PPTC7, VHRT,
SH2B3, ATXN2, ATXN2-AS, ENSG00000257767, ALDH2, MAPKAPK5, MAPKAPK5-AS1, ENSG00000292259, HECTD4, RPL6, OAS3, OAS2, CFAP73, DDX54, RITA1, SLC8B1, TBX3, AC026765.2, MED13L, AC079384.2, MIR4472-2, AC125603.1, FBXO21, WSB2, TAOK3,
HSPB8, PRKAB1, CIT, BICDL1, GCN1, RPLP0, PXN-AS1, AC004263.2, PXN, RNU4-1, SIRT4, PLA2G1B, TRIAP1, GATC, DYNLL1, SRSF9, NRAV, ENSG00000241030, COQ5, RNF10, LOC128071547, POP5, MLEC, UNC119B, ACADS,
HNF1A, C12orf43, P2RX7, CAMKK2, ANAPC5, MIR7107, MORN3, TMEM120B, AC084018.2, SETD1B, LINC01089, HPD, ENSG00000257097, ENSG00000252192, ZCCHC8, AC127002.2, RSRC2, KNTC1, HCAR1, DENR, CCDC62, HIP1R, ENSG00000280138, OGFOD2, ABCB9,
ENSG00000256028, ENSG00000280120, MTRFR, CDK2AP1, AC145423.2, AC145423.3, RILPL1, DDX55, TCTN2, CCDC92, AC068790.6, ENSG00000256827, LOC105370047, ENSG00000280354, UBC, MIR5188, DHX37, LINC00939, LINC02826, SLC15A4, ADGRD1, ENSG00000279976, SFSWAP, MMP17, ENSG00000279283,
PUS1, ENSG00000255992, EP400P1, AC079031.2, AC131212.1, ENSG00000280311, PXMP2, POLE, ENSG00000256632, PGAM5, GOLGA3, ZNF26, ZNF84, ZNF84-DT, ZNF140, ZNF268, ENSG00000238132, TPTE2-AS1, MPHOSPH8, PSPC1, ZMYM5, AL355001.2, ZMYM2, GJB2, CRYL1

Transcription factor: TEAD3 (TEA domain transcription factor 3)
